Pathway: Succinate Signalling During Inflammation
Species: Homo sapiens
Database: PathWhiz, Enrichment Map gene sets
Identifier: PW122149

Genes (11):
- IKBKG (inhibitor of nuclear factor kappa B kinase regulatory subunit gamma)
- CREB1 (cAMP responsive element binding protein 1)
- NOS3 (nitric oxide synthase 3)
- MAPK1 (mitogen-activated protein kinase 1)
- PRKCA (protein kinase C alpha)
- PTGS1 (prostaglandin-endoperoxide synthase 1)
- IKBKB (inhibitor of nuclear factor kappa B kinase subunit beta)
- PLCB1 (phospholipase C beta 1)
- NFKB1 (nuclear factor kappa B subunit 1)
- MAPK14 (mitogen-activated protein kinase 14)
- MAPK3 (mitogen-activated protein kinase 3)
